# decreased cell cycle arrest in mitotic G1 phase in response to nitrogen starvation

Organism: Schizosaccharomyces pombe
Source: PomBase single-locus phenotype annotations

A cellular process phenotype in which cell cycle arrest in response to nitrogen starvation occurs in G1 phase, but its occurrence is decreased.

Genes whose perturbation gives this phenotype (18):
- wis1 (mitogen-activated protein kinase kinase Wis1): wis1delta (deletion, Flow cytometry data) PMID:8824587
- atg11 (autophagy associated protein kinase regulator Atg11): atg11delta (deletion, Flow cytometry data) PMID:11270572
- tip41 (TIP41 type 2a phosphatase regulator Tip41): tip41+ (wild_type, Overexpression, Flow cytometry data) PMID:16297994
- srk1 (MAPK-activated protein kinase Srk1): srk1+ (wild_type, Overexpression, Flow cytometry data) PMID:12080074
- cpc2 (40S ribosomal protein RACK1): cpc2delta (deletion, Flow cytometry data) PMID:10805744
- tor1 (TORC2 serine/threonine protein kinase Tor1): tor1-T1972A (amino_acid_mutation, Not assayed or wild type, Flow cytometry data) PMID:24247430
- snf21 (RSC-type complex ATPase Snf21): snf21-36 (amino_acid_mutation, Not assayed or wild type, Flow cytometry data) PMID:19168987
- pcr1 (DNA-binding transcription factor Pcr1): pcr1delta (deletion, Flow cytometry data) PMID:9135083; pcr1delta (deletion, Flow cytometry data) PMID:15448137
- prr1 (stress-responsive DNA-binding transcription factor Prr1): prr1delta (deletion, Flow cytometry data) PMID:11129048
- ksg1 (serine/threonine protein kinase Ksg1): ksg1-12 (unknown, Not assayed or wild type, cell growth assay) PMID:15611161
- atg7 (activating enzyme Atg7p): atg7-m1 (partial_amino_acid_deletion, Not assayed or wild type, microscopy) PMID:26696398
- win1 (MAP kinase kinase kinase Win1): win1-1 (unknown, Not assayed or wild type, Flow cytometry data) PMID:9450957
- cdr1 (serine/threonine protein kinase (NIM1 family) Cdr1/Nim1): cdr1delta (deletion, Other) PMID:9843572
- atf1 (Atf-CREB family transcription factor Atf1): atf1::ura4 (disruption, Flow cytometry data) PMID:9135083; atf1delta (deletion, Flow cytometry data) PMID:11129048; atf1delta (deletion, Flow cytometry data) PMID:8824587; 1 more
- sty1 (mitogen-activated protein kinase Sty1): sty1delta (deletion, Flow cytometry data) PMID:8824587
- cgs2 (dual-specifity cAMP/cGMP phosphodiesterase Cgs2): cgs2-p.CRE-mut (nucleotide_mutation, Not assayed or wild type, Flow cytometry data) PMID:15448137
- pop2 (F-box/WD repeat protein Pop2): pop2delta (deletion, Flow cytometry data) PMID:9990507
- ppk18 (serine/threonine protein kinase Ppk18): ppk18delta (deletion, Flow cytometry data) PMID:26776736

Further genes annotated to more specific terms (38):
reb1, fkh2, fnx1, wsp1, erh1, lsc1, end4, mei4, lsg1, tsc2, mcs4, rgs1, srw1, rep2, pcf1, zfs1, atf21, wis4, ssp2, ptc4, tif211, gcn2, pmp1, pas1, pat1,
cek1, pcf2, fkh1, lsk1, tor2, ste11, tsc1, fhl1, rum1, puc1, gaf1, rcd1, pmk1

Identifier: FYPO:0000711
Synonyms: decreased cell cycle arrest in mitotic G1 phase during cellular response to nitrogen starvation; decreased cell cycle arrest in mitotic G1 phase in response to nitrogen depletion; decreased cell cycle arrest in mitotic G1 phase in response to nitrogen deprivation; decreased mitotic cell cycle arrest in G1 phase in response to nitrogen starvation; decreased mitotic G1 arrest in response to nitrogen starvation; decreased nitrogen deprivation-induced G1 arrest
Parent terms: is a abnormal mitotic cell cycle arrest in response to nitrogen starvation; is a abnormal cell cycle arrest in mitotic G1 phase
Child terms with annotated genes: delayed onset of cell cycle arrest in mitotic G1 phase in response to nitrogen starvation (16); normal cell cycle arrest in mitotic G1 phase during nitrogen starvation (19); premature cell cycle arrest in mitotic G1 phase in response to nitrogen starvation (9); increased cell cycle arrest in mitotic G1 phase in response to nitrogen starvation (4); delayed onset of mitotic cell cycle arrest during cellular response to hydroxyurea (1)
